ISL1 (ISL LIM homeobox 1)
Homo sapiens, ChEA3 tissue library, ovary

Content: genes co-expressed with the factor in samples of this tissue

Co-expressed genes (300):
HMGB3P30, OR7E10P, OR7E108P, OR2V2, PAWRP1, RP11-452D12.1, IGHV1OR21-1, RYKP1, FAM151B, ZNF837, GOLGA8M, RP11-178L8.4, PRRT2, RP11-372K20.1, RHOXF1, AL590762.11, ALOX15P2, IGHVII-26-2, CH17-212P11.8, PAX5, CCDC60, CDC42EP5, AC004870.5, RP11-353N4.5, RP11-812E19.12,
STK32A, TNRC18P3, NTRK1, RP11-759A9.2, PEBP1P1, AC006539.3, SIDT1, IGKV3OR2-268, PHF23, PTMAP1, NOP14, SDHAP3, PLEKHH3, CSNK1A1P1, RP11-127H13.1, HECTD3, MAB21L1, IGHV7-27, IL18BP, AC254560.1, AC118758.1, MARS1, RPS26P4, RP11-669B18.1, HMGB3P18,
RP11-16P20.2, RTL8B, BRINP3, SHISAL2B, KERA, ARAP3, OR52M2P, RP11-220H4.2, TERF1P2, CLCN4, AQP10, TMCC1, TBP, NCF1, SLC10A4, CXADRP3, AC006026.9, ZAR1, AC079753.4, CBX8, TIMELESS, EVI5, RP11-810K23.10, PCDHA11, OR7G3,
RP1-317E23.6, CYSLTR2, RPEP2, CEP128, PCDHGC4, CAMK1G, RPSAP63, C22orf23, TPSAB1, CHAF1A, CMB9-22P13.1, GPRIN2, OR5BH1P, RAP1BP2, MRPS31P4, ARMCX2, ISM1, USP17L23, CCDC106, FREM2, DIP2C, ROGDI, HAPLN1, TYMS, FAM120A2P,
MAB21L2, PROS2P, EMC7, CTD-2126E3.5, FHAD1, RAD51, CCNJ, B9D2, MTND4P24, PFAS, JSRP1, LENEP, ZMYND8, NR2F1, PIANP, CNN2P4, ACBD6, APTX, NOS2, PGPEP1L, RP11-274M17.2, PLPPR3, EEF1B2P5, CTA-313A17.2, GLI1,
OR7E100P, B3GALT6, ST13P6, FAXDC2, RP11-511I11.1, GLT8D2, RP11-505K1.1, RP4-659I19.1, SGCZ, HOXB9, KCNMB1, RP1-196A12.1, VN2R17P, DUSP8P5, CD164L2, IGHV1-45, CUTC, KDM8, GID4, MSTO2P, AP000705.6, GPAA1P2, BBS5, RP11-103C3.2, RP11-96J19.4,
HNRNPA1P1, ZNF414, CTB-10G5.1, RP11-15B24.3, RP11-96C23.11, RPS10-NUDT3, ATOH8, WDR87, ZNF648, CENPS, HNRNPABP1, ATP23, RP11-452G18.1, RP11-298I3.5, AC136352.3, ENHO, RP11-1094M14.8, LMNB1, RLIMP2, HNRNPA1P72, FOXN4, LHX8, RBM17P4, SMIM11B, RPL12P28,
CWC15, FOXO1B, FAM8A4P, GPR18, HTR2B, LBX1, TOMM40L, STIP1P3, PRELID1P4, GRPEL2P2, MUC20, HGF, POU5F1P6, FREY1, LIN28B, TIMM17BP1, UBTFL10, LINC00265-3P, NES, RP11-746P2.3, SKA2P1, IGLC6, MPP2, ZNF77, GCG,
DAP3P2, VMO1, LZTS2, KIF4A, SLC2A3P2, RP11-834C11.12, EEF1B2P1, SHISA4, IGKV3-7, ZNF761, ARMC9, RP11-613F7.1, ANO3, RPS3AP44, BEND3P1, DDX43P3, HNRNPA1P2, SMARCC2, CCND2, MTND2P8, SDCBP2P1, COX8C, IGHV3-13, NME4, NF1P8,
PAX6, RP11-114M1.3, DOK6, PTGER4P2, FDFT1, RP5-854E16.2, OR5AK4P, MYOM3, FGF9, EXTL1, RP11-632K20.6, PTGER4P3, TLE4, SPACA5B, REXO1L11P, NUTF2P6, CHPF2, C2CD4C, ASPSCR1, MBD2, RP11-251G23.2, PPP1R14BP5, TEX15, PDGFRL, ATP8B2,
RP11-323I15.2, RP11-142L4.2, COL11A2, DDX23, KRT8P18, CD163L1, GOLGA2P1, CFAP100, AGAP14P, PLBD2, RP11-349G13.3, HOXC10, CTD-2587H24.1, ANKLE1, THSD1, KRT18P23, HOXB6, VTA1P2, FBP2, SPAG16, GS1-259H13.7, BECN2, YWHABP2, NLGN2, ARMCX4,
RP11-420K14.9, RP13-228J13.8, HOXC6, OFCC1, TNNT1, EPOR, AC006042.8, TBX2, ANKRD34A, WBP2NL, SNCB, HNRNPCP2, RP11-582E3.4, CCDC192, BOC, DTL, NENFP2, RIPPLY2, KRTAP5-10, KRTAP12-2, RPA2P3, BRD9P2, EZH2, MTCO3P45, PCOLCE
